Organism: Rattus norvegicus
Source: miEAA, GO Annotations indirect mature

microRNAs (1):
- rno-miR-30a-5p

microRNA set: membrane protein ectodomain proteolysis (GO:0006509)
